# nuclear receptor activity

Organism: Homo sapiens
Source: miEAA, miRPathDB GO Molecular function mature

microRNAs (10):
- hsa-miR-1263
- hsa-miR-4278
- hsa-miR-125a-5p
- hsa-miR-130b-3p
- hsa-miR-206
- hsa-miR-138-5p
- hsa-miR-18a-5p
- hsa-miR-27a-3p
- hsa-miR-22-3p
- hsa-miR-155-5p
